# HIST1H2BE

Organism: Homo sapiens
Source: miEAA, miRTarBase mature

microRNAs (19):
hsa-miR-1238-5p hsa-miR-1276 hsa-miR-146a-3p hsa-miR-299-5p hsa-miR-3115 hsa-miR-34a-5p hsa-miR-3940-5p hsa-miR-4481 hsa-miR-4507 hsa-miR-4745-5p hsa-miR-4758-5p hsa-miR-4766-5p hsa-miR-5693 hsa-miR-629-5p hsa-miR-6822-3p hsa-miR-6839-3p hsa-miR-760 hsa-miR-8057 hsa-miR-98-5p
